Organism: Homo sapiens
Source: miEAA, miRPathDB GO Biological process mature

microRNAs (1):
hsa-miR-877-5p

microRNA set: regulation of transcription involved in lymphatic endothelial cell fate commitment
